guanidinoacetate methyltransferase deficiency
Mus musculus, Rat Genome Database disease ontology annotations

A cerebral creatine deficiency syndrome that is characterized by severe intellectual disability, seizures, speech problems and involuntary movements, has material basis in homozygous or compound heterozygous mutation in the GAMT gene on chromosome 19p13.

Identifier: DOID:0050799
Synonyms: CCDS2; cerebral creatine deficiency syndrome 2; creatine deficiency syndrome due to GAMT deficiency; DEFICIENCY OF GUANIDINOACETATE METHYLTRANSFERASE; GAMT deficiency
Parent terms: is a cerebral creatine deficiency syndrome; is a movement disease; is a Language Development Disorders
Evidence codes: IAGP association of genotype and phenotype; ISO sequence orthology

Genes annotated directly (1):
- Gamt (guanidinoacetate methyltransferase): IAGP from MouseDO; ISO from OMIM; ISO from ClinVar PMID:11136556; 1 more
